# autosomal recessive nonsyndromic deafness 123

Organism: Caenorhabditis elegans
Source: Alliance of Genome Resources disease annotations
Evidence codes: IEA electronic annotation

An autosomal recessive nonsyndromic deafness characterized by bilateral severe to profound hearing impairment with onset as early as the first decade of life that has material basis in homozygous mutation in the STX4 gene on chromosome 16p11.

Associated genes (1):
- unc-64 (Syntaxin-1A homolog): implicated via orthology, IEA based on STX4 (Hsa)

Identifier: DOID:0070670
Synonyms: DFNB123
Parent terms: is a autosomal recessive nonsyndromic deafness
